Organism: Homo sapiens
Source: Probes & Drugs

Targets (9):
- HASPIN (histone H3 associated protein kinase): inhibitor
- ADCK1 (aarF domain containing kinase 1): inhibitor; biochemical pActivity 5.81
- AAK1 (AP2 associated kinase 1): inhibitor; biochemical pActivity 5.7
- MAP3K19 (mitogen-activated protein kinase kinase kinase 19): inhibitor
- AKT3 (AKT serine/threonine kinase 3): inhibitor; biochemical pActivity 5.72
- PIP5K1C (phosphatidylinositol-4-phosphate 5-kinase type 1 gamma): inhibitor
- RIOK2 (RIO kinase 2): inhibitor; biochemical pActivity 6.02
- GAK (cyclin G associated kinase): inhibitor; biochemical pActivity 6.29
- MKNK2 (MAPK interacting serine/threonine kinase 2): inhibitor

Compound: BI00604564
